Klippel-Feil syndrome 4
Xenopus tropicalis, Alliance of Genome Resources disease annotations

A Klippel-Feil syndrome that has material basis in homozygous mutation in the MYO18B gene on chromosome 22q12.

Identifier: DOID:0080592
Synonyms: KFS4; Klippel-Feil anomaly-myopathy-facial dysmorphism syndrome; Klippel-Feil syndrome 4, autosomal recessive, with myopathy and facial dysmorphism; Klippel-Feil syndrome 4, autosomal recessive, with nemaline myopathy and facial dysmorphism; MYO18B-related condition; MYO18B-RELATED DISORDERS
Parent terms: is a autosomal recessive disease; is a Klippel-Feil syndrome; is a nemaline myopathy; is a Craniofacial Abnormalities
Evidence codes: IEA electronic annotation

Associated genes (1):
- myo18b (myosin 18b): implicated via orthology, IEA based on MYO18B (Hsa)
